Organism: Homo sapiens
Source: miEAA, GO Annotations indirect mature

microRNAs (1):
hsa-miR-20a-5p

microRNA set: phytanoyl-CoA dioxygenase activity (GO:0048244)
